# peroxisome biogenesis disorder 6B

Organism: Homo sapiens
Source: Alliance of Genome Resources disease annotations
Evidence codes: IAGP association of genotype and phenotype

A peroxisomal biogenesis disorder that is characterized by the overlapping phenotypes of neonatal adrenoleukodystrophy and infantile Refsum disease and that has material basis in compound heterozygous mutation in the PEX10 gene on chromosome 1p36.

Associated genes (1):
- PEX10 (peroxisomal biogenesis factor 10): implicated, IAGP

Identifier: DOID:0081435
Synonyms: PBD6B
Parent terms: is a autosomal recessive disease; is a peroxisomal biogenesis disorder
